Gene set: remnant
Species: Homo sapiens
Database: Harmonizome dataset GeneRIF Biological Term Annotations
Set type: biological term
Association: gene-biological term associations from literature-supported statements describing functions of genes
Measurement: association by literature curation

Genes (24):
- CXCL8 (C-X-C motif chemokine ligand 8)
- CRYAB (crystallin alpha B)
- APOB (apolipoprotein B)
- FGF23 (fibroblast growth factor 23)
- LPA (lipoprotein(a))
- LIPC (lipase C, hepatic type)
- APOBR (apolipoprotein B receptor)
- ADIPOQ (adiponectin, C1Q and collagen domain containing)
- APOC1 (apolipoprotein C1)
- CD36 (CD36 molecule (CD36 blood group))
- CDKN2A (cyclin dependent kinase inhibitor 2A)
- TG (thyroglobulin)
- SULF2 (sulfatase 2)
- GCKR (glucokinase regulator)
- GJA1 (gap junction protein alpha 1)
- GCG (glucagon)
- APOA1 (apolipoprotein A1)
- VHL (von Hippel-Lindau tumor suppressor)
- AKT1 (AKT serine/threonine kinase 1)
- ARNT (aryl hydrocarbon receptor nuclear translocator)
- APOE (apolipoprotein E)
- VEGFA (vascular endothelial growth factor A)
- HIF1A (hypoxia inducible factor 1 subunit alpha)
- APOA5 (apolipoprotein A5)
